Phenotype: decreased circulating unsaturated transferrin level
Species: Mus musculus
Database: Mouse Genome Informatics, Mammalian Phenotype annotations of single-gene genotypes
Description: reduction in the concentration of transferrin that is not saturated (bound) with iron; this represents the reserve capacity of transferrin and is often measured by the Unsaturated Iron Binding Capacity (UIBC) test
Identifier: MP:0011897
Parent terms: is a decreased circulating transferrin level; is a abnormal circulating unsaturated transferrin level

Genes whose perturbation gives this phenotype (8):
- Wdr45 (WD repeat domain 45): Wdr45<em1Wrst>/Y PMID:34043061
- Pkn2 (protein kinase N2): Pkn2<tm1b(KOMP)Wtsi>/Pkn2<+>
- Wars1 (tryptophanyl-tRNA synthetase1): Wars1<tm1b(EUCOMM)Hmgu>/Wars1<+>
- Lrp1b (low density lipoprotein-related protein 1B): Lrp1b<em1(IMPC)Hmgu>/Lrp1b<+>
- Slc40a1 (solute carrier family 40 (iron-regulated transporter), member 1): Slc40a1<tm1.1Mmfe>/Slc40a1<tm1.1Mmfe> PMID:25100063; Slc40a1<tm1.1Mmfe>/Slc40a1<+> PMID:25100063
- Ldlr (low density lipoprotein receptor): Ldlr<tm1b(EUCOMM)Wtsi>/Ldlr<tm1b(EUCOMM)Wtsi>
- Cckbr (cholecystokinin B receptor): Cckbr<tm1Tom>/Cckbr<tm1Tom> PMID:18755804
- Oplah (5-oxoprolinase (ATP-hydrolysing)): Oplah<tm1b(KOMP)Wtsi>/Oplah<tm1b(KOMP)Wtsi>
